microRNA set: elastin metabolic process
Species: Homo sapiens
Database: miEAA, miRPathDB GO Biological process mature

microRNAs (1):
hsa-miR-145-5p
